Neoplasms glandular and epithelial
Homo sapiens, miEAA, MNDR precursor

microRNAs (414):
hsa-let-7b, hsa-let-7c, hsa-let-7d, hsa-let-7e, hsa-let-7g, hsa-let-7i, hsa-mir-100, hsa-mir-106a, hsa-mir-106b, hsa-mir-107, hsa-mir-10a, hsa-mir-10b, hsa-mir-1179, hsa-mir-1180, hsa-mir-1181, hsa-mir-1183, hsa-mir-1202, hsa-mir-1207, hsa-mir-122, hsa-mir-1224, hsa-mir-1227, hsa-mir-1228, hsa-mir-1229, hsa-mir-1231, hsa-mir-1234,
hsa-mir-1236, hsa-mir-1245a, hsa-mir-1245b, hsa-mir-1246, hsa-mir-1247, hsa-mir-1249, hsa-mir-1256, hsa-mir-1258, hsa-mir-125a, hsa-mir-126, hsa-mir-1260a, hsa-mir-1266, hsa-mir-127, hsa-mir-1271, hsa-mir-1273c, hsa-mir-1275, hsa-mir-1286, hsa-mir-1287, hsa-mir-1290, hsa-mir-1293, hsa-mir-1296, hsa-mir-1297, hsa-mir-1299, hsa-mir-1301, hsa-mir-1303,
hsa-mir-1305, hsa-mir-130a, hsa-mir-130b, hsa-mir-132, hsa-mir-1322, hsa-mir-1323, hsa-mir-133b, hsa-mir-134, hsa-mir-135b, hsa-mir-136, hsa-mir-139, hsa-mir-140, hsa-mir-141, hsa-mir-142, hsa-mir-143, hsa-mir-144, hsa-mir-145, hsa-mir-1469, hsa-mir-146a, hsa-mir-146b, hsa-mir-1471, hsa-mir-147a, hsa-mir-147b, hsa-mir-148a, hsa-mir-148b,
hsa-mir-149, hsa-mir-150, hsa-mir-151a, hsa-mir-151b, hsa-mir-152, hsa-mir-153-1, hsa-mir-153-2, hsa-mir-154, hsa-mir-155, hsa-mir-15a, hsa-mir-15b, hsa-mir-17, hsa-mir-181c, hsa-mir-181d, hsa-mir-182, hsa-mir-1827, hsa-mir-183, hsa-mir-185, hsa-mir-186, hsa-mir-187, hsa-mir-188, hsa-mir-18a, hsa-mir-18b, hsa-mir-1909, hsa-mir-190a,
hsa-mir-190b, hsa-mir-191, hsa-mir-1915, hsa-mir-192, hsa-mir-193a, hsa-mir-193b, hsa-mir-195, hsa-mir-196b, hsa-mir-197, hsa-mir-198, hsa-mir-199b, hsa-mir-19a, hsa-mir-200a, hsa-mir-200b, hsa-mir-200c, hsa-mir-202, hsa-mir-204, hsa-mir-205, hsa-mir-208a, hsa-mir-208b, hsa-mir-20a, hsa-mir-20b, hsa-mir-21, hsa-mir-210, hsa-mir-211,
hsa-mir-2110, hsa-mir-212, hsa-mir-214, hsa-mir-215, hsa-mir-216a, hsa-mir-216b, hsa-mir-217, hsa-mir-22, hsa-mir-221, hsa-mir-222, hsa-mir-223, hsa-mir-224, hsa-mir-2355, hsa-mir-23a, hsa-mir-23b, hsa-mir-25, hsa-mir-26b, hsa-mir-27a, hsa-mir-27b, hsa-mir-28, hsa-mir-2861, hsa-mir-296, hsa-mir-297, hsa-mir-298, hsa-mir-299,
hsa-mir-29a, hsa-mir-29c, hsa-mir-300, hsa-mir-301a, hsa-mir-301b, hsa-mir-302a, hsa-mir-302b, hsa-mir-302c, hsa-mir-302d, hsa-mir-302e, hsa-mir-302f, hsa-mir-30a, hsa-mir-30b, hsa-mir-30d, hsa-mir-30e, hsa-mir-31, hsa-mir-3148, hsa-mir-3151, hsa-mir-3163, hsa-mir-3186, hsa-mir-3196, hsa-mir-32, hsa-mir-320a, hsa-mir-320e, hsa-mir-323a,
hsa-mir-323b, hsa-mir-324, hsa-mir-325, hsa-mir-326, hsa-mir-328, hsa-mir-330, hsa-mir-331, hsa-mir-335, hsa-mir-337, hsa-mir-338, hsa-mir-339, hsa-mir-33a, hsa-mir-33b, hsa-mir-340, hsa-mir-342, hsa-mir-345, hsa-mir-346, hsa-mir-34a, hsa-mir-34b, hsa-mir-34c, hsa-mir-361, hsa-mir-362, hsa-mir-363, hsa-mir-365a, hsa-mir-365b,
hsa-mir-367, hsa-mir-369, hsa-mir-370, hsa-mir-371a, hsa-mir-372, hsa-mir-373, hsa-mir-374a, hsa-mir-374b, hsa-mir-375, hsa-mir-376b, hsa-mir-376c, hsa-mir-377, hsa-mir-378a, hsa-mir-378b, hsa-mir-378c, hsa-mir-378e, hsa-mir-378f, hsa-mir-378g, hsa-mir-378h, hsa-mir-378i, hsa-mir-379, hsa-mir-381, hsa-mir-382, hsa-mir-383, hsa-mir-384,
hsa-mir-3940, hsa-mir-409, hsa-mir-410, hsa-mir-411, hsa-mir-421, hsa-mir-422a, hsa-mir-423, hsa-mir-424, hsa-mir-425, hsa-mir-4257, hsa-mir-429, hsa-mir-4306, hsa-mir-431, hsa-mir-432, hsa-mir-433, hsa-mir-448, hsa-mir-449a, hsa-mir-449b, hsa-mir-449c, hsa-mir-450b, hsa-mir-451a, hsa-mir-451b, hsa-mir-452, hsa-mir-454, hsa-mir-455,
hsa-mir-483, hsa-mir-484, hsa-mir-485, hsa-mir-487a, hsa-mir-487b, hsa-mir-488, hsa-mir-489, hsa-mir-490, hsa-mir-491, hsa-mir-492, hsa-mir-493, hsa-mir-494, hsa-mir-495, hsa-mir-497, hsa-mir-498, hsa-mir-499a, hsa-mir-499b, hsa-mir-500a, hsa-mir-500b, hsa-mir-501, hsa-mir-502, hsa-mir-503, hsa-mir-504, hsa-mir-505, hsa-mir-506,
hsa-mir-507, hsa-mir-508, hsa-mir-510, hsa-mir-511, hsa-mir-513b, hsa-mir-513c, hsa-mir-517a, hsa-mir-517c, hsa-mir-518b, hsa-mir-518c, hsa-mir-518e, hsa-mir-518f, hsa-mir-519b, hsa-mir-519c, hsa-mir-519d, hsa-mir-519e, hsa-mir-520a, hsa-mir-520b, hsa-mir-520c, hsa-mir-520d, hsa-mir-520e, hsa-mir-520f, hsa-mir-520g, hsa-mir-520h, hsa-mir-522,
hsa-mir-523, hsa-mir-524, hsa-mir-525, hsa-mir-526b, hsa-mir-527, hsa-mir-532, hsa-mir-539, hsa-mir-542, hsa-mir-544a, hsa-mir-544b, hsa-mir-545, hsa-mir-548b, hsa-mir-548c, hsa-mir-551a, hsa-mir-552, hsa-mir-557, hsa-mir-561, hsa-mir-564, hsa-mir-567, hsa-mir-569, hsa-mir-570, hsa-mir-571, hsa-mir-572, hsa-mir-574, hsa-mir-575,
hsa-mir-577, hsa-mir-582, hsa-mir-583, hsa-mir-584, hsa-mir-589, hsa-mir-590, hsa-mir-591, hsa-mir-592, hsa-mir-593, hsa-mir-595, hsa-mir-596, hsa-mir-598, hsa-mir-599, hsa-mir-600, hsa-mir-601, hsa-mir-602, hsa-mir-603, hsa-mir-605, hsa-mir-608, hsa-mir-610, hsa-mir-611, hsa-mir-612, hsa-mir-614, hsa-mir-615, hsa-mir-616,
hsa-mir-617, hsa-mir-619, hsa-mir-621, hsa-mir-622, hsa-mir-624, hsa-mir-625, hsa-mir-627, hsa-mir-628, hsa-mir-629, hsa-mir-630, hsa-mir-632, hsa-mir-633, hsa-mir-635, hsa-mir-636, hsa-mir-637, hsa-mir-638, hsa-mir-640, hsa-mir-641, hsa-mir-642a, hsa-mir-642b, hsa-mir-646, hsa-mir-647, hsa-mir-648, hsa-mir-650, hsa-mir-652,
hsa-mir-654, hsa-mir-655, hsa-mir-657, hsa-mir-658, hsa-mir-659, hsa-mir-660, hsa-mir-661, hsa-mir-662, hsa-mir-663a, hsa-mir-663b, hsa-mir-668, hsa-mir-671, hsa-mir-675, hsa-mir-708, hsa-mir-711, hsa-mir-718, hsa-mir-744, hsa-mir-758, hsa-mir-760, hsa-mir-765, hsa-mir-766, hsa-mir-767, hsa-mir-769, hsa-mir-873, hsa-mir-874,
hsa-mir-885, hsa-mir-922, hsa-mir-92b, hsa-mir-93, hsa-mir-933, hsa-mir-935, hsa-mir-938, hsa-mir-942, hsa-mir-944, hsa-mir-95, hsa-mir-96, hsa-mir-98, hsa-mir-99a, hsa-mir-99b
